Organism: Homo sapiens
Source: Harmonizome dataset COSMIC Cell Line Gene Mutation Profiles
Set type: cell line
Association: gene-cell line associations by mutation of gene in cell line
Measurement: gene mutation by data aggregation

Genes (465):
ABCA13, ABCA2, ABCA6, ABCA8, ACAP3, ACSL3, ACSS2, ADAM15, ADAM22, ADAMTS3, ADAMTS5, ADAMTSL2, ADCY4, ADCY5, ADGRV1, ADK, AGBL1, AIFM1, ALDH6A1, ALK, ANKRD30A, ANO6, APOB, AQR, ARAF,
ARHGAP29, ARHGAP30, ARID1A, ARRDC4, ARSJ, ASH1L, ATAD2B, ATP11C, ATP1A3, ATP2B1, ATP5F1C, ATP6V1H, ATP8A1, AXL, B3GNT6, BARD1, BCL3, BCOR, BCR, BLOC1S5, BLTP2, BNIPL, BRAF, BRD10, BRD2,
BRIP1, CA5B, CAD, CADM3, CAMK2G, CAPN12, CAPN9, CARS1, CASR, CCDC146, CCDC27, CCDC43, CCDC82, CCDC85A, CCDC88A, CCR7, CD36, CDAN1, CDC40, CDH15, CDHR2, CDK20, CELSR1, CEP162, CEP170,
CEP290, CFAP74, CHMP7, CKAP5, CNTNAP5, COL14A1, COL6A5, COL8A2, COPG1, CORO2B, CORO6, CORO7, CPAMD8, CPSF2, CPT1B, CRTC1, CSMD2, CTCFL, CUX2, CWF19L2, CYP1A1, DAB2IP, DCAF4, DCHS2, DDHD2,
DDI1, DDI2, DDX23, DENND1C, DGKB, DHRS9, DIP2A, DIRAS3, DISP1, DLX4, DNER, DNPEP, DOP1A, DOP1B, DPEP3, DR1, DRD3, DUOX1, DYDC1, DYNC1LI1, DZIP1L, EED, EGF, EHHADH, EIF3H,
EIF3M, EIF4G2, EME2, EMILIN3, ENOSF1, ENPEP, ENTREP2, ESF1, EXOSC9, EYA2, FAM149A, FAM169BP, FAM184A, FANCD2, FBXO15, FCGR2B, FCHO1, FES, FIBCD1, FITM2, FLT1, FLT3, FNDC3B, FOXH1, FRMD6,
FURIN, GABBR2, GALNT10, GARIN1B, GCN1, GFPT1, GGT1, GGT6, GIPC3, GLCE, GLIPR1L2, GOLGA6C, GPR15, GPR161, GRIK4, GRIK5, GYS2, H2AC12, H2BC8, HAAO, HACE1, HCLS1, HDAC5, HECA, HERC1,
HIPK2, HIPK3, HLA-E, HMCN1, HOMER2, HPCAL4, HPSE2, HRC, HTRA2, IFNAR2, IFNG, IFNL3, IGF2R, IGSF22, IGSF9B, IKZF4, INHBA, ITGA10, ITGA8, ITGAX, ITPR1, ITPR3, KAT6B, KCNC2, KCNK9,
KCNMA1, KCNQ4, KDM5B, KIAA0825, KIAA1671, KIF21A, KIF21B, KIF25, KLHL20, KLHL22, KLRG2, KPNA4, KRT38, KRT6A, KRTAP21-3, L3MBTL3, LAMA5, LAMB2, LARP1, LDHAL6B, LGSN, LILRA4, LIMA1, LIPF, LIPH,
LMNTD1, LOC81691, LOXL3, LRP2BP, LRP5L, LUC7L3, LUM, MAML1, MAP3K21, MASP1, MAST3, MATN4, MCF2, MCF2L, MCM3AP, MDGA1, ME3, MEAK7, MED14, MEGF6, MFAP1, MICU3, MINDY4, MIOS, MKI67,
MKNK1, MRI1, MRPS18B, MSANTD3, MTHFD2, MUC16, MUC19, MUC4, MYO1G, MYO1H, MYOM1, MYT1L, NAA15, NAT10, NAV3, NBN, NBPF12, NCAN, NCOA4, NDN, NELFA, NEO1, NID1, NID2, NLGN4X,
NLRP5, NT5DC1, NTRK3, NUDT17, NUP210, OBSCN, OLFM3, OR2M2, OR4C3, OR6C74, OR6C75, OR6M1, OSBPL8, OTUD5, PABIR3, PAPOLA, PAQR5, PATZ1, PCDHGB3, PCNT, PDGFB, PDGFRA, PER2, PIAS4, PIEZO1,
PIGB, PIGT, PIK3CA, PIK3CB, PINK1, PKHD1, PKP4, PLEKHG6, PLG, PLPPR1, PML, POC1B, PPP1R9A, PRAM1, PRIM1, PRRC2B, PRSS8, PSMB10, PSMD7, PTK6, PTPRS, PURG, PXDNL, RAB11FIP1, RAD54L,
RAI1, RAP1GDS1, RAVER2, RBFOX1, REG3A, RFC2, RFX8, RGS22, RHOA, RHOT2, RHPN2, RNF115, RNPC3, RP1, RP1L1, RTCA, RTKN, RTL6, RTN3, SALL4, SAP18, SCNN1B, SEC24D, SEMA6C, SETBP1,
SGSH, SH2B1, SH2B3, SH2D3C, SH2D5, SIGLEC1, SIRT2, SKIC3, SLC12A7, SLC17A3, SLC22A24, SLC22A7, SLC25A25, SLC25A46, SLC26A5, SLC2A1, SLC35A1, SLC37A2, SLC38A5, SLC39A8, SLC45A1, SLC45A3, SLC6A2, SLC7A8, SLC8A1,
SLC9A6, SLCO2A1, SLK, SNTG2, SORBS3, SORCS2, SPIN4, SPNS2, SPOP, SPOPL, SPSB3, SSH2, ST6GALNAC1, STRN4, STXBP2, SULT1A2, SUPV3L1, SWAP70, TACR3, TBCB, TCAF1, TCF20, TEKT2, TET1, TFAP2A,
TGFB1, TIAM1, TIMELESS, TLR2, TLR5, TM6SF2, TMC1, TMC5, TMEM127, TMEM17, TMEM214, TMEM39B, TMEM41A, TNR, TP53, TRAF2, TRANK1, TRERF1, TRIM36, TRIM46, TRIM64B, TRPV4, TSC22D1, TSLIG3B, TTC23,
TTC8, TTN, UBR1, UCP2, UFSP1, UNC13C, UNC79, UPB1, USP40, USP48, UTRN, VCAN, VILL, WASF2, WASHC4, XDH, XRCC4, ZC2HC1C, ZC3H12A, ZC3H12B, ZC3H18, ZDBF2, ZDHHC11B, ZIC4, ZKSCAN2,
ZNF134, ZNF157, ZNF19, ZNF197, ZNF20, ZNF268, ZNF287, ZNF423, ZNF451, ZNF585A, ZNF585B, ZNF667, ZNF69, ZNF776, ZNF831

Gene list: MFM-223
Human breast carcinoma; established from the pleural effusion of a post-menopausal breast cancer patient without any prior treatment (tumor: widespread ductal mammary carcinoma T4 N2 M1 with histological grade III); cells were described to express androgen, estrogen and progesterone receptors. (BRENDA Tissue and Enzyme Source Ontology, BTO_0001961)
